BMP receptor binding
Gallus gallus, Gene Ontology annotations

Binding to a BMP receptor.

Identifier: GO:0070700
Synonyms: bone morphogenetic protein receptor binding
Parent terms: is a transmembrane receptor protein serine/threonine kinase binding
Aspect: molecular function
Evidence codes: IBA biological aspect of ancestor; IEA electronic annotation

Genes annotated directly (1):
- RSPO2 (R-spondin 2): enables, IBA

Genes annotated directly: enables, IEA (9):
- BMP2 (bone morphogenetic protein 2)
- BMP3 (bone morphogenetic protein 3)
- BMP4 (bone morphogenetic protein 4)
- BMP5 (bone morphogenetic protein 5)
- BMP6 (bone morphogenetic protein 6)
- BMP7 (bone morphogenetic protein 7)
- CDH5 (cadherin 5)
- SCUBE3 (signal peptide, CUB domain and EGF like domain containing 3)
- SRC (SRC proto-oncogene, non-receptor tyrosine kinase)
